Organism: Bos taurus
Source: Gene Ontology annotations
Aspect: biological process
Evidence codes: IEA electronic annotation; ISS sequence or structural similarity

Genes annotated directly (3):
- SLC29A1 (solute carrier family 29 member 1): involved in, IEA
- SLC29A2 (solute carrier family 29 member 2): involved in, IEA
- SLC29A3 (solute carrier family 29 member 3): involved in, IEA; ISS

Further genes annotated to more specific terms (4):
SLC23A3, SLC28A2, SLC28A3, SLC43A3

GO term: nucleobase transport
The directed movement of a nucleobase, any nitrogenous base that is a constituent of a nucleoside, nucleotide, or nucleic acid, into, out of or within a cell, or between cells, by means of some agent such as a transporter or pore.
Identifier: GO:0015851
Synonyms: nucleobase transmembrane transport
Parent terms: is a nitrogen compound transport
Child terms with annotated genes: purine nucleobase transport (7); pyrimidine nucleobase transport (5)
